Organism: Bos taurus
Source: Gene Ontology annotations
Aspect: biological process
Evidence codes: IEA electronic annotation; ISS sequence or structural similarity

Genes annotated directly (1):
- SLC43A2 (solute carrier family 43 member 2): involved in, IEA; ISS

GO term: methionine transport
The directed movement of methionine, 2-amino-4-(methylthio)butanoic acid, into, out of or within a cell, or between cells, by means of some agent such as a transporter or pore.
Identifier: GO:0015821
Parent terms: is a sulfur amino acid transport; is a amino acid transport
